GO term: caspase binding
Species: Xenopus tropicalis
Database: Gene Ontology annotations
Description: Binding to a caspase family protein.
Identifier: GO:0089720
Parent terms: is a protease binding
Aspect: molecular function
Evidence codes: IBA biological aspect of ancestor

Genes annotated directly (1):
- casp3 (caspase 3, gene 1): enables, IBA
